PC(20:5(5Z,8Z,11Z,14Z,17Z)/22:5(7Z,10Z,13Z,16Z,19Z))
Homo sapiens, Harmonizome dataset HMDB Metabolites of Enzymes

Link: http://www.hmdb.ca/metabolites/HMDB08517
Set type: metabolite
Association: protein-metabolite associations by manual literature curation
Measurement: association by literature curation

Genes (77):
- ABCB4 (ATP binding cassette subfamily B member 4)
- APOA5 (apolipoprotein A5)
- ARFGAP1 (ARF GTPase activating protein 1)
- ATP10A (ATPase phospholipid transporting 10A (putative))
- ATP10B (ATPase phospholipid transporting 10B (putative))
- ATP10D (ATPase phospholipid transporting 10D (putative))
- ATP11A (ATPase phospholipid transporting 11A)
- ATP11B (ATPase phospholipid transporting 11B (putative))
- ATP11C (ATPase phospholipid transporting 11C (ATP11C blood group))
- ATP8A1 (ATPase phospholipid transporting 8A1)
- ATP8A2 (ATPase phospholipid transporting 8A2)
- ATP8B1 (ATPase phospholipid transporting 8B1)
- ATP8B2 (ATPase phospholipid transporting 8B2)
- ATP8B3 (ATPase phospholipid transporting 8B3)
- ATP8B4 (ATPase phospholipid transporting 8B4 (putative))
- ATP9A (ATPase phospholipid transporting 9A)
- BDH1 (3-hydroxybutyrate dehydrogenase 1)
- CEPT1 (choline/ethanolamine phosphotransferase 1)
- CHKA (choline kinase alpha)
- CHPT1 (choline phosphotransferase 1)
- CLC (Charcot-Leyden crystal galectin)
- LCAT (lecithin-cholesterol acyltransferase)
- LPCAT1 (lysophosphatidylcholine acyltransferase 1)
- LPCAT2 (lysophosphatidylcholine acyltransferase 2)
- LPCAT3 (lysophosphatidylcholine acyltransferase 3)
- LRAT (lecithin retinol acyltransferase)
- LYPLA1 (lysophospholipase 1)
- LYPLA2 (lysophospholipase 2)
- MOGAT2 (monoacylglycerol O-acyltransferase 2)
- PCTP (phosphatidylcholine transfer protein)
- PCYT1A (phosphate cytidylyltransferase 1A, choline)
- PCYT1B (phosphate cytidylyltransferase 1B, choline)
- PEBP1 (phosphatidylethanolamine binding protein 1)
- PEBP4 (phosphatidylethanolamine binding protein 4)
- PEMT (phosphatidylethanolamine N-methyltransferase)
- PITPNA (phosphatidylinositol transfer protein alpha)
- PITPNB (phosphatidylinositol transfer protein beta)
- PITPNM1 (phosphatidylinositol transfer protein membrane associated 1)
- PITPNM2 (phosphatidylinositol transfer protein membrane associated 2)
- PITPNM3 (PITPNM family member 3)
- PLA2G10 (phospholipase A2 group X)
- PLA2G12A (phospholipase A2 group XIIA)
- PLA2G12B (phospholipase A2 group XIIB)
- PLA2G15 (phospholipase A2 group XV)
- PLA2G1B (phospholipase A2 group IB)
- PLA2G2A (phospholipase A2 group IIA)
- PLA2G2C (phospholipase A2 group IIC)
- PLA2G2D (phospholipase A2 group IID)
- PLA2G2E (phospholipase A2 group IIE)
- PLA2G2F (phospholipase A2 group IIF)
- PLA2G3 (phospholipase A2 group III)
- PLA2G4A (phospholipase A2 group IVA)
- PLA2G4B (phospholipase A2 group IVB)
- PLA2G4C (phospholipase A2 group IVC)
- PLA2G4D (phospholipase A2 group IVD)
- PLA2G4E (phospholipase A2 group IVE)
- PLA2G4F (phospholipase A2 group IVF)
- PLA2G5 (phospholipase A2 group V)
- PLA2G6 (phospholipase A2 group VI)
- PLB1 (phospholipase B1)
- PLCD3 (phospholipase C delta 3)
- PLD1 (phospholipase D1)
- PLD2 (phospholipase D2)
- PLD3 (phospholipase D family member 3)
- PLD4 (phospholipase D family member 4)
- PLD6 (phospholipase D family member 6)
- PLSCR1 (phospholipid scramblase 1)
- PLSCR2 (phospholipid scramblase 2)
- PLSCR3 (phospholipid scramblase 3)
- PLSCR4 (phospholipid scramblase 4)
- PLSCR5 (phospholipid scramblase family member 5)
- PLTP (phospholipid transfer protein)
- PNPLA6 (patatin like domain 6, lysophospholipase)
- PTDSS1 (phosphatidylserine synthase 1)
- SCGB1A1 (secretoglobin family 1A member 1)
- SGMS1 (sphingomyelin synthase 1)
- SGMS2 (sphingomyelin synthase 2)
